# autosomal recessive intellectual developmental disorder 65

Organism: Homo sapiens
Source: Rat Genome Database disease ontology annotations
Evidence codes: IAGP association of genotype and phenotype

An autosomal recessive intellectual developmental disorder that has material basis in homozygous or compound heterozygous mutation in the KDM5B gene on chromosome 1q32.

Genes annotated directly (1):
- KDM5B (lysine demethylase 5B): IAGP from ClinVar; IAGP from OMIM; IAGP from ClinVar PMID:25741868; 1 more

Identifier: DOID:0081226
Synonyms: INTELLECTUAL DISABILITY, AUTOSOMAL RECESSIVE 65; KDM5B-related condition; KDM5B-RELATED DISORDERS; Mental Retardation, Autosomal Recessive 65; MRT65
Parent terms: is a autosomal recessive intellectual developmental disorder
